# Infiltrating Monocytes 2 Misharin Et Al. 2017

Organism: Homo sapiens
Source: Enrichr library MAGNET 2023
Set type: genes differentially expressed in disease samples or models against controls
Resource: https://magnet-winterlab.herokuapp.com/

Genes (2282):
ABCA6, ABCA7, ABCA9, ABCC4, ABCD1, ABHD11, ABHD17B, ABI1, ABT1, ABTB1, ABTB2, ABTB3, ACER3, ACOD1, ACOT7, ACOT8, ACSS2, ACTA2, ACTR3, ACTR5, ACYP1, ADAM19, ADAMTS1, ADAMTS6, ADAMTS7,
ADAP1, ADAT2, ADD3, ADGRA2, ADGRE5, ADGRG5, ADGRG6, ADGRL1, ADGRL4, ADIPOR1, ADORA2A, ADORA2B, ADPGK, ADPRM, ADSS1, ADSS2, AFAP1L1, AFF2, AFF3, AGFG1, AGO2, AGPAT2, AHCYL2, AHR, AIF1,
AIMP1, AK2, AK6, AKAP12, AKT3, ALCAM, ALDH2, ALDH5A1, ALOX5AP, ALPK1, ALPK2, AMOT, AMOTL2, ANAPC13, ANAPC16, ANGPTL2, ANKLE2, ANKRA2, ANKRD13C, ANKRD13D, ANKRD37, ANKS1B, ANTXR1, ANTXR2, ANXA6,
ANXA7, AOAH, AP1M1, AP1S2, AP1S3, AP2A2, AP4S1, AP5M1, APAF1, APBA1, APBA3, API5, APLNR, APOBEC1, APOC2, APPBP2, AQP1, ARAP1, ARAP2, ARAP3, ARC, ARF1, ARF4, ARF5, ARF6,
ARG2, ARHGAP15, ARHGAP21, ARHGAP4, ARHGAP45, ARHGDIB, ARHGEF10, ARHGEF10L, ARHGEF37, ARID3A, ARID5A, ARIH2, ARL10, ARL15, ARL2BP, ARL3, ARL4A, ARL4C, ARL4D, ARL5B, ARL5C, ARL6IP4, ARL6IP5, ARL6IP6, ARMCX2,
ARNT, ARPC1A, ARPC2, ARPC3, ARRB1, ARSI, ART3, ASB1, ASCC1, ASF1A, ASNS, ASPNAT, ASPSCR1, ASRGL1, ASS1, ATAD2B, ATF1, ATF2, ATF3, ATF6, ATG101, ATG13, ATG4D, ATL2, ATMIN,
ATP1A1, ATP1A3, ATP1B1, ATP1B3, ATP2A3, ATP2B1, ATP5F1C, ATP5MG, ATP6V0A2, ATP8A1, ATP8B2, ATRNL1, ATXN3, ATXN7L2, ATXN7L3, ATXN7L3B, AUH, AUP1, AUTS2, AVL9, AZI2, AZIN1, AZIN2, B3GNT5, B4GALT3,
B4GALT6, B9D2, BACH1, BAHCC1, BAK1, BAMBI, BANK1, BATF3, BBC3, BBIP1, BCL10, BCL11A, BCL11B, BCL2, BCL2L13, BCL3, BCL6, BCL7C, BCR, BEND4, BID, BIN2, BIRC3, BLOC1S2, BLOC1S4,
BLTP3B, BMP8B, BORCS7, BPHL, BRI3BP, BRINP3, BRK1, BSCL2, BTF3, BTG1, BTG2, BTLA, BUD31, BYSL, C1GALT1C1, C1QTNF6, C3, CAAP1, CABLES2, CACFD1, CALHM2, CALHM6, CAMK1D, CAMK2B, CAMKK1,
CAMKK2, CAMTA1, CARD10, CARD14, CARD19, CARD6, CASKIN2, CASP2, CASP3, CASP4, CASP6, CASS4, CBARP, CBFA2T3, CBFB, CBL, CBLB, CBX4, CCDC102A, CCDC12, CCDC138, CCDC146, CCDC167, CCDC28B, CCDC38,
CCDC50, CCDC69, CCDC71L, CCDC73, CCL2, CCL24, CCL3, CCL4, CCL5, CCL7, CCM2, CCND3, CCNG2, CCNK, CCNO, CCNT1, CCR1, CCR2, CCR7, CCR9, CCT2, CCT7, CCZ1, CD14, CD177,
CD180, CD244, CD247, CD28, CD2AP, CD300A, CD300LB, CD300LG, CD34, CD37, CD3E, CD40, CD52, CD53, CD6, CD69, CD79A, CD79B, CD80, CD83, CD86, CD93, CDC14A, CDC26, CDC40,
CDC42SE1, CDC42SE2, CDH23, CDH4, CDH5, CDK17, CDK19, CDK2AP1, CDK8, CDKN1A, CDKN1B, CDKN1C, CDKN2D, CDS1, CEACAM1, CEACAM19, CEBPB, CEBPD, CEBPE, CEBPZ, CELF1, CELF2, CELSR1, CELSR2, CENATAC,
CEP85, CEP85L, CEP97, CERKL, CERS2, CERS4, CERS6, CGGBP1, CHFR, CHN2, CHRAC1, CHRM3, CHST11, CHST12, CHSY1, CHUK, CITED2, CKAP4, CKB, CLCF1, CLEC10A, CLEC12A, CLEC14A, CLEC4E, CLINT1,
CLK1, CLN8, CLP1, CMAHP, CMKLR1, CMPK2, CMSS1, CMTM6, CMTM7, CNBD2, CNBP, CNN2, CNN3, CNNM4, CNOT6, CNOT8, CNPPD1, CNTD1, COA8, COBLL1, COL27A1, COL4A1, COL4A2, COMMD8, COP1,
COPE, COPS3, COQ10B, COQ2, CORO1A, CORO7, COX14, COX7A2L, CP, CPA2, CPSF3, CREB1, CREM, CRIP1, CRLF3, CSAD, CSF1, CSF1R, CSF3R, CSGALNACT2, CSK, CSNK1A1, CSRP2, CST3, CSTF2T,
CTCFL, CTDSP1, CTDSP2, CTDSPL, CTLA4, CTNNBL1, CTNND2, CTPS2, CTSE, CUBN, CUEDC2, CUL3, CUTC, CWC15, CWF19L1, CX3CR1, CXCL10, CXCL12, CXCL2, CXCL3, CXCR3, CXCR4, CXCR5, CXXC1, CXXC5,
CYB5R4, CYFIP2, CYLD, CYP27A1, CYRIA, CYRIB, CYSLTR1, DAZAP2, DBN1, DBNL, DCAF11, DCAF12, DCAF15, DCDC2B, DCP2, DCUN1D5, DDA1, DDAH2, DDIT4, DDR1, DDX10, DDX28, DDX39A, DDX3X, DDX3Y,
DDX47, DDX5, DDX52, DDX54, DDX6, DEGS1, DENND1C, DENND2C, DENND2D, DENND5A, DEPDC7, DFFB, DGKD, DGKH, DHDH, DHODH, DHRS1, DHRS4, DHX35, DHX40, DHX58, DIMT1, DISC1, DKK3, DLEU2,
DLG4, DLST, DMAC1, DNA2, DNAH2, DNAJA1, DNAJB1, DNAJB4, DNAJB6, DNAJC10, DNAJC15, DNAJC19, DNAJC27, DNAJC7, DNAJC8, DNMT3B, DNTTIP1, DOCK11, DOCK6, DOCK9, DOK1, DONSON, DPF2, DPH3, DPM3,
DPP4, DPT, DPY19L1, DPY19L3, DR1, DTX2, DUS3L, DUSP1, DUSP10, DUSP11, DUSP12, DUSP16, DUSP2, DUSP22, DUSP4, DUSP6, DUSP8, DYNC1LI1, DYNC2H1, DYNLT2B, DYRK3, E2F2, E2F4, EBF1, EBI3,
ECE1, EDEM1, EDIL3, EDNRB, EED, EEF1A1, EEF1B2, EEF2, EEFSEC, EFR3A, EGFLAM, EGLN1, EGR1, EGR3, EHD1, EHD2, EHD4, EID1, EIF1, EIF1AX, EIF2A, EIF2AK1, EIF2B1, EIF2B2, EIF2B4,
EIF2D, EIF3D, EIF3E, EIF3F, EIF3G, EIF3H, EIF3I, EIF3K, EIF3M, EIF4E2, EIF4EBP1, EIF4EBP2, EIF4H, EIF6, ELF4, ELK3, ELMO1, ELMOD3, ELOC, ELOVL5, EMB, EMD, EMG1, EMILIN2, EMP3,
ENAH, ENO3, ENOX1, ENTPD7, ENTREP3, EPHA1, EPHA2, EPN1, EPS15, EPS8, EPSTI1, ERG, ERLIN1, ERO1B, ERP29, ERRFI1, ESAM, ESR1, ESRP2, ETF1, ETFBKMT, ETHE1, ETNK1, ETS1, ETS2,
ETV3, ETV6, EXOC6, EXOSC1, EXOSC3, EXT1, F10, F13A1, F2R, F5, FAAP20, FAF1, FAM107B, FAM117A, FAM117B, FAM120AOS, FAM174A, FAM20A, FAM222A, FAM222B, FAM234A, FAM32A, FAM43A, FAM53C, FAM78A,
FANCL, FAS, FAU, FBL, FBXL15, FBXL6, FBXO15, FBXO4, FBXW2, FCER1G, FCF1, FCHO1, FCHSD2, FCRL1, FEM1C, FERMT3, FES, FGD1, FGD2, FGD4, FGFR2, FGL2, FHIP1B, FHIT, FILIP1L,
FIS1, FKBP3, FLI1, FLNA, FLNB, FLOT1, FLT3, FLVCR1, FMC1, FMNL1, FMO1, FOS, FOSB, FOSL1, FOSL2, FOXD2, FOXN2, FOXO1, FOXO3, FOXP1, FOXP4, FOXRED2, FRAT1, FRAT2, FRG1,
FRMD6, FSTL3, FUT4, FUT8, FXR1, FYB1, GABPA, GADD45A, GALNT9, GAPT, GARNL3, GAS2, GAS5, GAS7, GATA2, GATA3, GBA2, GBE1, GCC1, GCH1, GCN1, GDA, GDAP2, GDI1, GEM,
GFER, GGNBP1, GGPS1, GGT7, GIMAP4, GIMAP6, GIMAP8, GJA1, GLG1, GLIPR1, GLIPR2, GLIS2, GLIS3, GLP2R, GLUD1, GMFG, GMIP, GMPR2, GMPS, GNAL, GNG2, GNG3, GNPNAT1, GOLM2, GOLPH3,
GOSR2, GOT2, GPAT4, GPBP1, GPC3, GPC6, GPHN, GPM6B, GPR132, GPR141, GPR18, GPR183, GPR35, GPR65, GPR68, GPRC5A, GPSM1, GPX1, GRAMD2B, GRAP, GRB10, GRB2, GRIA3, GRK2, GRK5,
GRK6, GSDMD, GSDME, GSS, GTF2A2, GTF2B, GTF2E2, GTF2H3, GTPBP1, GUCA1A, GYPC, H1-0, H2AJ, H2BC21, H3-3A, H3-3B, HAAO, HBEGF, HCST, HDAC1, HDAC10, HDAC5, HDAC7, HDC, HEATR1,
HEG1, HELZ2, HERC4, HERPUD2, HES1, HEXIM1, HGSNAT, HIC1, HIF1A, HIGD1A, HIGD2A, HIVEP2, HK1, HLCS, HLX, HM13, HMGA1, HMGB2, HMGN3, HNRNPA0, HNRNPA1, HNRNPA3, HNRNPD, HNRNPF, HNRNPH2,
HNRNPK, HNRNPR, HOPX, HOXB-AS1, HOXB4, HP, HPGD, HPS3, HPS5, HPSE, HRH2, HS3ST3B1, HSD11B1, HSPA14, HSPA1A, HSPA1B, HSPG2, HTR7, HTRA2, HUS1, IBTK, ICA1L, ICAM2, ICOSLG, ID2,
ID3, IDNK, IER2, IER3, IER5, IER5L, IFIT1, IFIT2, IFIT3, IFITM1, IFITM2, IFITM3, IFNAR1, IFNAR2, IFNGR1, IFNGR2, IFT25, IFT38, IFT80, IGBP1, IGF1R, IGFBP2, IGFBP4, IGFBP6, IGHD,
IGHM, IGKC, IGSF6, IKBKE, IKZF1, IKZF3, IL10RA, IL13RA1, IL15, IL18R1, IL18RAP, IL1B, IL1R2, IL1RAPL1, IL2RA, IL2RB, IL31RA, IL33R, IL3RA, IL6, IMP3, INAFM2, ING1, ING2, ING3,
ING5, INHBA, INO80B, INPP4B, INPP5A, INPP5F, INPP5J, INPP5K, INSYN2B, INTS13, INTS14, INTS8, INTS9, IPCEF1, IPO7, IQGAP2, IRAG2, IRAK3, IRF1, IRF2, IRF2BP2, IRF2BPL, IRF4, IRF5, IRF7,
IRF9, IRGM, ISCA1, ISCU, ISG15, ISG20, ISG20L2, IST1, ISY1, ITCH, ITFG2, ITGA4, ITGA8, ITGAM, ITGB3, ITGB7, ITPR1, ITPR3, JAG2, JAK1, JAK2, JAKMIP1, JAML, JARID2, JCHAIN,
JDP2, JUN, JUNB, JUND, KANSL2, KAT2B, KAT8, KATNBL1, KBTBD11, KBTBD7, KCNIP1, KCNQ3, KCTD1, KCTD10, KCTD12, KCTD17, KCTD20, KDM1A, KDM2B, KDM5B, KDM6B, KDM7A, KHDRBS1, KHK, KIF21B,
KIF3C, KIF9, KIT, KLF11, KLF13, KLF2, KLF3, KLF4, KLF6, KLF9, KLHDC2, KLHDC3, KLHDC9, KLHL1, KLHL12, KLHL32, KLRK1, KMO, KPNA1, KPNA4, KPTN, KRAS, KRT80, KXD1, LAGE3,
LAMB3, LAMTOR4, LARS2, LAT, LAT2, LATS2, LAYN, LBH, LBP, LBR, LCK, LCN2, LDB1, LDLRAD3, LEMD3, LETM2, LFNG, LIFR, LILRA6, LIMD1, LIMD2, LIMK1, LIMS1, LIN37, LIN7C,
LIPC, LIPE, LLGL1, LMNB1, LMO1, LMO2, LOXL3, LPAR6, LPCAT4, LPGAT1, LRBA, LRCH3, LRFN1, LRP1B, LRP2BP, LRP5, LRRC14B, LRRC20, LRRC25, LRRC4, LRRC42, LRRC8C, LRWD1, LSM14A, LSM14B,
LSM3, LSM4, LSM5, LSM7, LSM8, LST1, LTB, LTB4R, LTF, LY6E, LY86, LY96, LYL1, LYN, LYNX1, LYRM1, LYSMD3, M1AP, MACROH2A1, MAD1L1, MADD, MAF, MAF1, MAFB, MAFG,
MAGI2, MAGOH, MAGOHB, MALRD1, MALT1, MAP2K4, MAP2K6, MAP3K1, MAP3K12, MAP3K14, MAP3K15, MAP3K6, MAP3K8, MAP3K9, MAP4K2, MAPK14, MAPK1IP1L, MAPKAPK2, MARCKS, MARCKSL1, MARK4, MATK, MAX, MBD2, MBIP,
MBNL1, MBOAT1, MBOAT7, MBP, MBTD1, MCF2L, MCL1, MCMBP, MCMDC2, MCRIP1, MCRS1, MCU, MCUB, MDP1, MED14, MED29, MED30, MED31, MED7, MEF2A, MEF2C, MEFV, MEST, MET, METRNL,
METTL23, METTL9, MEX3B, MEX3C, MFAP3, MFAP4, MFF, MFNG, MFSD6, MGAT2, MICU3, MIDEAS, MIDN, MIER2, MILR1, MINDY3, MINDY4, MIR142HG, MIR762, MIS18A, MKNK1, MKNK2, MMP25, MMP28, MMP8,
MMP9, MNT, MOB4, MOCS3, MORC3, MORF4L1, MOSPD3, MPPE1, MPZL3, MRPL20, MRPL21, MRPL30, MRPL4, MRPL48, MRPL52, MRPL54, MRPL57, MRPL58, MRPS24, MRPS9, MS4A1, MS4A4A, MSANTD3, MSH3, MSI2,
MSL2, MSRB3, MT-TP, MTA2, MTFR1, MTHFD1L, MTHFD2, MTMR1, MTMR12, MTMR14, MTMR4, MTMR6, MTR, MTSS2, MTUS1, MX1, MX2, MXD1, MXRA7, MYH10, MYO1C, N4BP2, N4BP2L1, NAA30, NAB1,
NACA, NADK, NADK2, NAPSA, NARF, NBEAL2, NCF2, NCF4, NCOA7, NDEL1, NDNF, NDRG1, NDST1, NDUFA6, NDUFAF3, NDUFAF7, NDUFB10, NDUFB11, NDUFB3, NDUFS8, NECAP1, NECAP2, NECTIN1, NECTIN4, NEDD4,
NEMP2, NEO1, NEURL3, NF1, NFATC2, NFE2, NFE2L2, NFIL3, NFIX, NFKB1, NFKB2, NFKBIA, NFKBIB, NFKBID, NFKBIE, NFKBIZ, NFXL1, NFYB, NGDN, NHSL2, NINJ1, NIPSNAP1, NLGN1, NLRC5, NLRP3,
NMI, NOB1, NOC4L, NOD2, NOL7, NOP53, NOP58, NOS1AP, NOSIP, NOTCH1, NOTCH3, NOX1, NPHP4, NPM1, NPM3, NR1H2, NR1I4, NR2F2, NR4A1, NR4A2, NR4A3, NRARP, NRBP1, NRF1, NRG1,
NRM, NRROS, NSA2, NSD3, NSL1, NSMAF, NSMF, NSUN4, NT5C, NT5DC2, NTM, NTNG2, NUAK2, NUBP1, NUDT21, NUDT4, NUFIP1, NUP210L, NUP54, NUP88, NUP98, NUPR1, NXN, NXPE3, NXPE4,
OAS2, OAS3, OASL, OAZ2, OCSTAMP, OGFR, OGFRL1, OLFM1, OPCML, OPN3, OPRM1, ORAI1, ORC4, OSBPL10, OSGIN1, OSGIN2, OSM, OSTC, OTUD5, OTULIN, OXA1L, OXR1, P2RY1, P2RY10, PABPC1,
PACS1, PACSIN2, PADI2, PADI4, PAIP2, PAK4, PALM, PAN2, PANK1, PANX1, PAPOLG, PAPSS2, PAQR8, PARP14, PARP8, PATZ1, PCBP2, PCBP3, PCGF1, PCGF5, PCID2, PCK2, PCSK2, PDCD1, PDCD10,
PDCD2L, PDCD4, PDCD7, PDE12, PDE2A, PDE4B, PDE5A, PDE7B, PDE8B, PDGFRA, PDHA1, PDLIM2, PDLIM5, PEAK1, PEAR1, PECAM1, PEDS1, PELI1, PER1, PEX7, PFDN5, PFDN6, PFKM, PGAM2, PGAP6,
PGGHG, PGK1, PGLS, PGLYRP1, PGM1, PHC2, PHF10, PHF19, PHF5A, PHF7, PHF8, PHLDA1, PHTF2, PI16, PIAS1, PID1, PIGA, PIGL, PIGM, PIGQ, PIK3CD, PIM1, PIM2, PIM3, PIN1,
PINK1, PIP4K2A, PIP5K1A, PITPNA, PITPNM2, PKD1L2, PKD1L3, PKDCC, PKIG, PKN2, PKNOX1, PKP3, PLA1A, PLA2G7, PLAC8, PLAGL2, PLAT, PLBD1, PLCG2, PLCL1, PLCXD2, PLD4, PLEKHA3, PLEKHF1, PLEKHG2,
PLEKHG6, PLEKHJ1, PLEKHO1, PLEKHO2, PLK2, PLPPR2, PLPPR3, PLSCR3, PLVAP, PLXNA3, PLXNB2, PMAIP1, PNKP, PNRC1, PNRC2, PODXL, POFUT2, POLB, POLG, POLG2, POLM, POLR1A, POLR1C, POLR1D, POLR1F,
POLR2B, POLR2C, POLR2D, POLR2E, POLR2J, POLR2M, POLR3B, POLR3C, POR, POU2F2, PP2D1, PPDPF, PPFIA4, PPIB, PPIE, PPM1K, PPM1L, PPM1M, PPOX, PPP1CB, PPP1R12A, PPP1R15A, PPP1R16B, PPP1R2, PPP1R21,
PPP1R3B, PPP1R3D, PPP1R8, PPP2CA, PPP2R2A, PPP2R5A, PPP2R5C, PPP3CB, PPTC7, PRDM11, PRDX5, PRDX6, PREB, PRELID1, PRELP, PREX2, PRKAG2, PRKAR1A, PRKCB, PRKCD, PRKCE, PRKCG, PRKCQ, PRKD3, PRKG1,
PRKX, PRMT3, PRPF38A, PRPSAP1, PRRC1, PSEN1, PSMA2, PSMA7, PSMB1, PSMB3, PSMB4, PSMD4, PSME4, PSMG4, PSTK, PSTPIP1, PTAFR, PTBP1, PTBP3, PTEN, PTGS2, PTP4A2, PTP4A3, PTPN1, PTPN18,
PTPN22, PTPN6, PTPRC, PTPRCAP, PTPRD, PTPRE, PTPRJ, PTPRO, PTRHD1, PUM2, PURA, PURB, PVR, PWP2, PXK, PXN, PXYLP1, PYCARD, PYHIN1, QTMAN, RAB20, RAB21, RAB24, RAB27A, RAB31,
RAB3IP, RAB43, RAB5A, RABAC1, RABGAP1L, RABGGTA, RABIF, RAC2, RACK1, RAD17, RAD9B, RALGPS1, RALGPS2, RAMAC, RAMP2, RAMP3, RAP1A, RAP1B, RAP1GAP2, RAP2A, RAP2C, RAPGEF2, RAPH1, RARG, RASA3,
RASA4, RASD1, RASGRF1, RASGRF2, RASGRP1, RASGRP2, RASGRP4, RASIP1, RASSF2, RASSF5, RB1, RBCK1, RBFA, RBKS, RBM22, RBM3, RBM34, RBM38, RBM8A, RBPJ, RBPMS, RBX1, RCBTB1, RCHY1, RCSD1,
RDH10, REEP3, REL, RELA, RELB, RELL1, RELT, REPS1, RERE, RETREG3, RFLNB, RFTN2, RFX1, RFXAP, RGS14, RGS18, RGS2, RGS3, RHEBL1, RHOB, RHOG, RILPL2, RIPK2, RIPK3, RIPOR2,
RN7SK, RND1, RND3, RNF114, RNF115, RNF130, RNF138, RNF139, RNF144A, RNF145, RNF149, RNF19B, RNF2, RNF213, RNF31, RNF34, RNF38, RNMT, RNPS1, RNR2, ROGDI, RP9, RPF1, RPF2, RPL10,
RPL10A, RPL11, RPL12, RPL13A, RPL14, RPL15, RPL17, RPL18, RPL18A, RPL19, RPL21, RPL22, RPL22L1, RPL23, RPL23A, RPL26, RPL27, RPL27A, RPL28, RPL29, RPL3, RPL30, RPL31, RPL32, RPL34,
RPL35, RPL35A, RPL36, RPL36A, RPL36AL, RPL37, RPL37A, RPL38, RPL39, RPL4, RPL41, RPL5, RPL6, RPL7, RPL7A, RPL8, RPL9, RPLP0, RPLP2, RPP21, RPS10, RPS11, RPS12, RPS13, RPS14,
RPS15, RPS15A, RPS16, RPS17, RPS18, RPS19, RPS20, RPS21, RPS23, RPS24, RPS25, RPS26, RPS27, RPS27A, RPS28, RPS29, RPS3, RPS4X, RPS5, RPS6, RPS7, RPS8, RPS9, RPSA, RRAD,
RRAGA, RSAD2, RSBN1, RSL24D1, RTN1, RTP4, RUNX3, RUVBL1, RWDD2A, RYBP, S100A4, S100A6, S100A8, S100A9, S1PR1, S1PR3, SAA3P, SAAL1, SAMD1, SAMHD1, SAMSN1, SAP30, SARS2, SATB1, SAXO6,
SBF1, SBK1, SCAND1, SCARF1, SCN7A, SCNN1A, SDAD1, SDC4, SDE2, SEC11C, SEC23B, SEC24B, SEC24D, SEC61B, SEC61G, SELENBP1, SELENOK, SELENOM, SELL, SEMA3F, SEMA4C, SEMA4D, SENP3, SERINC3, SERINC5,
SERP1, SERPINB8, SERTAD1, SERTAD2, SESTD1, SETMAR, SETX, SF3A2, SF3A3, SF3B6, SFPQ, SFR1, SFT2D2, SFT2D3, SGF29, SGIP1, SGK3, SGMS1, SGMS2, SGSH, SH2B3, SH3BP1, SH3BP4, SH3KBP1, SHANK3,
SHARPIN, SHC4, SHF, SHISA3, SHKBP1, SHOC2, SIAH2, SIGIRR, SIK1, SIKE1, SINHCAF, SIPA1, SIRT1, SIRT7, SIVA1, SIX2, SKAP1, SKAP2, SLA2, SLAIN2, SLAMF8, SLC10A7, SLC11A1, SLC12A2, SLC12A6,
SLC12A9, SLC14A1, SLC15A2, SLC16A13, SLC16A3, SLC1A5, SLC20A1, SLC22A15, SLC23A1, SLC25A12, SLC25A13, SLC25A14, SLC25A17, SLC25A23, SLC25A3, SLC25A33, SLC25A38, SLC25A45, SLC25A53, SLC26A2, SLC27A3, SLC28A2, SLC29A3, SLC2A1, SLC2A12,
SLC2A3, SLC2A6, SLC2A9, SLC30A1, SLC31A1, SLC33A1, SLC35A3, SLC35A5, SLC35E1, SLC35E4, SLC36A3, SLC37A1, SLC38A2, SLC44A2, SLC4A7, SLC4A8, SLC6A2, SLC71A1, SLC75A1, SLC7A1, SLC7A6, SLC9A9, SLCO2A1, SLCO3A1, SLFN5,
SMAD3, SMAD4, SMAD7, SMAP2, SMARCD2, SMCHD1, SMIM14, SMIM3, SMIM7, SMN1, SMNDC1, SMO, SMOX, SMPDL3A, SMTN, SMU1, SNAI1, SNAPC1, SNF8, SNHG6, SNRNP40, SNRPB2, SNRPC, SNRPE, SNRPF,
SNRPG, SNTB1, SNW1, SNX18, SNX20, SNX21, SNX22, SOAT2, SOCS1, SOCS3, SOCS4, SOCS6, SOD1, SORL1, SOX5, SP100, SP110, SP140, SP2, SP3, SPAG17, SPATA13, SPATA2, SPDYA, SPG21,
SPIB, SPIDR, SPN, SPNS3, SPON1, SPOP, SPRED1, SPRY2, SPTB, SPTY2D1, SRA1, SRF, SRGN, SRP72, SRP9, SRRM1, SRSF2, SRSF3, SRSF5, SRSF6, SRSF7, SRSF9, SS18, SSBP2, SSBP3,
SSBP4, SSC4D, SSH2, SSPN, SSR1, SSR2, SSR3, ST3GAL1, ST3GAL2, ST3GAL3, ST3GAL4, ST3GAL5, ST3GAL6, ST8SIA1, ST8SIA4, ST8SIA6, STAG1, STAG2, STAMBPL1, STAP1, STAR, STARD10, STARD8, STAT4, STAT5B,
STAT6, STIM2, STIMATE, STING1, STK17B, STK26, STK3, STK4, STK40, STON2, STOX2, STRADA, STRAP, STRIP1, STX11, STX16, STX5, STX8, STXBP6, STYX, SUB1, SUGT1, SULT6B1, SUN1, SURF1,
SURF4, SUSD3, SVIP, SYF2, SYNJ1, SYT7, SZRD1, TAB2, TACC1, TACSTD2, TAF11, TAF13, TAF1B, TAF1D, TAF5, TAF7, TAGAP, TAL1, TAMALIN, TANGO6, TANK, TAOK3, TAP1, TARM1, TATDN1,
TATDN3, TBC1D1, TBC1D10C, TBC1D2B, TBC1D8, TBL1XR1, TBP, TBPL1, TCEA1, TCEA3, TCF4, TCF7L1, TCOF1, TCP11L1, TCP11L2, TDG, TENT5A, TES, TESK2, TEX30, TFPT, TGDS, TGFB1I1, TGFBI, TGFBR3,
TGIF2, TGM1, TGM4, THAP1, THAP2, THAP6, THBD, THBS1, THEM6, THOC7, THSD1, THY1, TIA1, TIAM1, TIAM2, TIE1, TIFA, TIFAB, TINF2, TIPARP, TLCD1, TLCD4, TLDC2, TLE4, TLN1,
TLR1, TLR5, TLR6, TLR7, TLR9, TM2D2, TM4SF1, TM6SF1, TMC6, TMC8, TMCC2, TMCO6, TMED2, TMEM101, TMEM116, TMEM119, TMEM128, TMEM147, TMEM164, TMEM167A, TMEM176A, TMEM176B, TMEM183A, TMEM185B, TMEM204,
TMEM234, TMEM243, TMEM248, TMEM259, TMEM26, TMEM38A, TMEM38B, TMEM39A, TMEM43, TMEM71, TMEM87A, TMEM88, TMPO, TMTC2, TNFAIP3, TNFAIP6, TNFRSF10B, TNFRSF13B, TNFRSF14, TNFRSF1A, TNFRSF4, TNFRSF8, TNFRSF9, TNFSF14, TNFSF9,
TNK2, TNS3, TOB2, TOMM7, TOR1A, TOR1AIP1, TOX, TOX4, TPCN1, TPD52, TPGS1, TPM3, TPM4, TPP2, TPRG1L, TPST1, TPST2, TPT1, TRA2A, TRA2B, TRABD, TRAF1, TRAF3IP2, TRAF3IP3, TRAFD1,
TRAM1, TRAPPC6A, TRDMT1, TREM1, TREML2, TRIB1, TRIB2, TRIM27, TRIM36, TRIM7, TRIM8, TRMO, TRMT1, TRPC4AP, TRPM2, TRPS1, TRPT1, TSC22D4, TSGA10, TSLIG3C, TSPAN13, TSPAN2, TSPAN33, TSPAN7, TSPYL1,
TSPYL4, TSSK6, TTC32, TTC7A, TUBA1A, TUBGCP6, TUG1, TUSC1, TUT4, TVP23A, TXNDC11, TXNDC5, TXNL4B, U2AF1, UBA2, UBAC2, UBALD2, UBE2A, UBE2D3, UBE2F, UBE2G1, UBE2I, UBE2J1, UBE2J2, UBE2K,
UBE2W, UBE3B, UBL3, UBL7, UBXN7, UBXN8, UCK2, UNC119B, UNC13D, UNC93B1, UQCRFS1, UQCRH, USB1, USE1, USP12, USP18, USP3, USP4, USP45, UTP23, UTP3, UVRAG, VAMP1, VANGL2, VAPA,
VARS1, VAV1, VAV3, VBP1, VCAN, VCL, VEGFA, VGLL4, VILL, VIPR2, VMP1, VNN3P, VPS26B, VPS37B, VRK2, VRK3, VSIR, VTA1, WAS, WASF2, WBP11, WDR26, WDR3, WDR37, WDR38,
WDR44, WDR74, WHRN, WIPF1, WNT11, WRAP73, WSB1, XAF1, XDH, XIAP, XPA, XPO6, XRCC4, XRN2, XXYLT1, YBX3, YIPF1, YPEL3, YRDC, YTHDC2, YTHDF1, YTHDF3, YWHAZ, YY1, ZBP1,
ZBTB16, ZBTB18, ZC3H12A, ZC3H12D, ZC3H7A, ZC3HAV1, ZC3HC1, ZCCHC17, ZCCHC24, ZCCHC9, ZDHHC13, ZDHHC16, ZDHHC2, ZDHHC20, ZDHHC21, ZDHHC23, ZDHHC7, ZEB2, ZFAND2B, ZFAND5, ZFAS1, ZFP36, ZFP36L1, ZFYVE28, ZFYVE9,
ZNF296, ZNF414, ZNRF2, ZSCAN12, ZSWIM4, ZSWIM6, ZYX
